GO term: lagging strand elongation
Species: Caenorhabditis elegans
Database: Gene Ontology annotations
Description: The process in which an existing DNA strand is extended in a net 3' to 5' direction by activities including the addition of nucleotides to the 3' end of the strand, complementary to an existing template, as part of DNA replication. Lagging strand DNA elongation proceeds by discontinuous synthesis of short stretches of DNA, known as Okazaki fragments, from RNA primers; these fragments are then joined by DNA ligase. Although each segment of nascent DNA is synthesized in the 5' to 3' direction, the overall direction of lagging strand synthesis is 3' to 5', mirroring the progress of the replication fork.
Identifier: GO:0006273
Parent terms: is a DNA strand elongation involved in DNA replication
Child terms with annotated genes: DNA replication, Okazaki fragment processing (1)
Aspect: biological process
Evidence codes: IBA biological aspect of ancestor

Genes annotated directly (2):
- lig-1 (DNA ligase 1): involved in, IBA
- K07C5.3 (PARP-type domain-containing protein): involved in, IBA
